Organism: Mus musculus (genes given as human orthologs)
Source: Harmonizome dataset Allen Brain Atlas Adult Mouse Brain Tissue Gene Expression Profiles
Set type: tissue
Association: gene-tissue associations by differential expression of gene across tissues
Measurement: gene expression by in situ hybridization

High expression (1644):
ARHGAP28, GPR82, PKDREJ, ADAM11, PRKAG1, EFCAB5, OR51E1, TNFSF18, LOC101929469, SLC35G2, MTR, SPAG9, PNLIP, ITGAE, PPIA, DDX11, DECR1, PTPMT1, PLA2G4F, AIFM1, LIN54, BRCA1, B3GALT1, LIPM, LPCAT2,
REG1B, PLAC8, MED19, GCC1, KCNG1, PIK3C3, ASB15, GABRA6, RASSF2, SNRNP35, DOK5, RPL27, MIXL1, RASGEF1B, ZNF235, AP5S1, KEAP1, SLC35B4, POU2F3, MCM6, C9orf50, OR2T6, SORCS2, DHRS11, IL1R2,
CNTRL, ICAM1, ZIC5, SERPINI1, KCNE3, ZNF623, CRABP2, PAN3, ANKMY1, PCOLCE, OR51F2, MAPRE1, VPS37A, PURG, ZNF22, HPS4, CACNA1E, PPM1L, LCA5L, FRS3, RRAGC, CHMP2A, MPZL3, HEATR5A, COL24A1,
ERP27, RALYL, DGKA, IQCJ, SELENOP, HPCA, TBPL2, RPL15, GBX2, HOXB4, SPMAP2L, ACSL1, SLFN5, ATP6AP2, NCBP2, IRF7, PGM1, LYPLAL1, PRKAR1A, DNAH11, NCOA4, AQP5, FMN1, NECAB2, CDK16,
SLC29A2, DMAC2L, GFRAL, GJC3, MAGEB18, DOCK9, ATP1B4, GFRA3, SLC2A5, JUNB, SNX32, KMT2C, PMEL, ALAS2, RBM38, CD300LD, BBS2, OPA3, SHISAL1, ALOX12, DPT, SAXO1, NMU, CCNA1, TROAP,
RAD9B, RPL27A, TNN, KLHL7, FJX1, CASP8AP2, PRDM2, LY6G5C, AIF1, KCNJ8, LAMTOR2, ZBTB10, HDAC5, GFER, RUNX1, HEPHL1, RBM39, NLRP9, RCL1, MYL12B, SFRP2, RAB11FIP5, C19orf44, TUT4, WRAP73,
IGF1, GPR75, AGO2, USP9X, LRFN3, HTT, TCTA, IL17RC, MRPL57, WIPI2, HSD17B2, PNMT, FBLIM1, TOR4A, GLDN, SH3PXD2A, TMEM60, PRORP, APOBEC2, UGT2A3, POU4F1, PTCHD1, ATG12, AHRR, SOX17,
C4orf17, SERPINB12, HDAC10, HSPA13, ARID1A, APOC2, TTC8, CBX8, GPAT2, CPSF4L, ERP44, ACSF3, NACA, IFNGR1, SPECC1, SNX14, FLYWCH2, SNURF, GPR19, CYP4A11, APCS, PFAS, PPM1D, RTTN, SVIL,
IKBIP, ARID5A, SLC1A2, GCNT3, UBA2, NCAPD3, RBP4, RPL28, VARS1, CCDC34, TSR2, DBNL, ARHGAP21, MBD4, CLASP2, PTER, SOS2, SULT4A1, KCNA6, PRELID2, FREM2, BRD2, TTC24, KRT31, S100A10,
C1QTNF9B, KLHL28, WBP2NL, RAB11FIP4, ERI1, MPZ, MTCH1, TMEM185B, TBKBP1, FRMD4B, ZFYVE26, AMPD3, HPCAL1, BTN1A1, DYDC2, WDR18, TMC1, ADAMTS6, AS3MT, ENPP4, AOC3, BCAT2, RIMS4, CHST3, BNIPL,
ACADS, CYP4F8, CARMIL2, SGO2, RGS18, GPRIN2, SMIM14, NFATC2IP, KRTAP15-1, TRMT10B, XRN2, SERP1, LCN10, HOXC4, CIT, ZC3HAV1L, COL9A1, ADAM19, LOC100129520, ALLC, ZNF518A, ZDHHC23, ABCC5, SSBP1, KIF13A,
KLHL31, MPDZ, ANO2, ATG9A, PLSCR5, RNF6, SLC33A1, GLCE, OSTN, ATAD2, TENT5D, DCDC1, HSPA14, TMEM204, MEP1B, EPHB4, POU4F3, WDR70, ATRAID, TMEM117, BLTP3A, SPTA1, PFN1, COL22A1, MORF4L2,
CREG2, PTX4, SNCAIP, GTF3C4, MPPED2, IMPA2, KCNK15, CD80, CCDC92, HOXD3, UTP15, CYB5A, DAB2IP, MOSPD3, GLIS1, PRKD2, CXCL3, UXT, ZNF280C, ATP13A5, SNAP23, FSD1, GPN2, IFT54, EFR3B,
LCN9, SUCLA2, CNGA4, DENND4A, GBE1, TXNRD2, HGS, CCDC80, GABRG1, LAMC1, ZNF567, PRDM6, COL4A3, REG3G, KIF12, LOX, MAPK12, OVCA2, PREB, NIPA1, RPL13A, CSHL1, TLN1, CD84, RAD54L,
PNPLA6, MANBAL, OCIAD2, TAF1D, PSENEN, ALPK1, ADGRE1, CYP1A1, KANSL2, ZC3H11D, GJD2, AOX1, PKIA, MYOT, INTS6L, NKAP, INHBC, AKAP6, AFAP1, BUB1, MUC20, MAF1, VDR, AMOTL1, NT5C1B,
PCM1, PARP10, WDR72, MPI, SLC18A1, ERCC6L, NYAP2, LRRC10B, SAP18, EGFL6, COMMD10, CCDC97, RALGAPA2, KXD1, PWP1, DOCK11, MCPH1, SDHAF2, IP6K2, AIPL1, ABTB2, COA8, STAC, INTU, FN1,
STXBP5L, PIP4P1, GPX7, IFNG, LOXL2, MDFI, RNF115, TCFL5, PLCXD2, SLCO3A1, ADAT2, CD274, BIVM, MAB21L1, DNAAF9, IKBKB, CCDC154, EPPIN-WFDC6, NAGPA, MAGT1, UBR4, DLX2, LYZL6, SFXN1, SHH,
CRIP1, PRPF18, CFI, LYRM9, NKG7, RPF1, TNNI3, SETD7, ADA, PAK2, TXNDC8, STX7, HMX1, TMTC2, PRUNE2, SGSM2, ANKRD46, FBF1, DAP3, LIN7A, MSR1, TMC6, AKAP11, OR4B1, THAP1,
CDKAL1, CCNDBP1, RNF144B, EEA1, CASKIN2, NRBP1, LGI2, SCMH1, FECH, PEX7, PPP1R16A, OPN4, RTKN, NSMCE4A, PIGF, IGFBP1, NOL4L, GPT, TMEM220, CCDC70, ZNF362, EDN2, ZKSCAN8, CD3E, PDPN,
RXRB, FAM124B, SYAP1, DCTD, RABGAP1, PARP1, NCS1, MC3R, CCDC81, ARHGAP35, GBA1, PSME2, WDR43, HMBS, MRFAP1, TMUB2, KCNJ12, WDR31, FOXO4, SRGAP1, CCSER2, ZNF513, MED18, ASIC2, TSR3,
KCNE4, OR2C1, ENKD1, MBP, BAZ2A, RFC3, SUGP2, SCNN1B, HIF1A, MAFK, PRG2, FAF2, INTS11, DNAJA1, SMOC2, PDK3, TMEM170A, ADAMTS13, FAM149B1, KPNA2, AGR2, RER1, MOCOS, GNGT1, CYP2R1,
EDAR, MTRF1L, WDFY3, AMZ1, TESK1, CRH, ENO1, STBD1, MNMIP1, PARVB, HEMK2, PRSS35, TMEM219, PHKG2, HGH1, KLF7, WNT6, UTP14C, USP50, SYCN, CST7, TCAIM, STRA8, HSF2, HDLBP,
ADRA1D, MYBPC2, DNAJB7, CAMK2D, LGALS9B, DLGAP3, GSDMD, CLDN8, BCL2A1, RPS28, WNT7A, OMG, ADAM29, SLC68A1, CLTC, NHP2, PRDM10, GNG3, C9orf43, POLR2H, PIM2, TMEM169, ESPL1, CYB561D1, RUNDC1,
PTK7, PCSK4, GPHB5, ZNF462, RUFY4, LILRB3, GPAM, KRT4, IL17RD, PIK3CA, CTSV, TDRD1, SERPINA11, RHBDF1, PLCB2, ISG15, LIN9, ASPHD2, TNS2, DPYSL4, SPARCL1, ABHD10, CAPZA3, HAX1, KLHL5,
CTRL, ITGA5, PRSS27, CAMK1, IQSEC1, DNTT, CXXC4, PRODH2, SURF1, TSPAN3, RPS11, CHURC1, CNTNAP2, PRKD3, PRKCSH, STPG4, UBE2D1, NEU2, TPD52L2, DCSTAMP, NR1H2, FHIT, RPL30, ENGASE, ZNF474,
MEGF8, IGFBP3, USH1C, CNTD1, EGFL7, TXNDC11, CLN6, DKK4, OBSCN, PPY, LYG2, PKHD1L1, KMO, TMEM231, BNIP3L, UNC13C, ADAM30, RBM26, KLHL34, SPATA3, EPB41L1, GPR139, TTYH2, ZNF3, DHRS7,
C12orf42, SRSF3, RAB39A, RPL7L1, CSNK2A2, RFTN2, DNAJC6, YPEL5, ZNF267, HIVEP1, ADAMTS10, SMAGP, ACTR5, MMP23B, COL8A2, CTSS, PALM2AKAP2, ZNF208, ZNF496, RPAP1, RNF222, ARL4A, DTYMK, NTF4, TMC3,
JKAMP, NR1H4, FN3K, RANBP1, RPS6KL1, THBS2, FAM163A, RPS20, NELFE, IFT172, SZT2, SPATA20, ARHGAP42, FAM170A, GLOD4, SMARCA4, ABCG2, NPHP4, BDKRB2, TAS2R40, UGT2B17, GATA5, SLC7A6OS, PEAR1, RAB26,
FAM209B, TRPM1, OR2V2, PPP2CB, LRRC8A, DPH7, ARID4B, CTNNA3, MARCHF1, BCCIP, PXYLP1, OR5J2, SLCO2A1, TRAF4, FLOT2, PCGF3, TMEM163, TGFB1I1, RBM18, ANTXR1, RAB29, JMJD8, CTDSPL, TEX55, FAM120A,
PATL2, EIF2S2, MRPS15, PFDN5, ABCD3, HAUS2, MTREX, SYTL4, ARFIP2, RP9, SAMD3, UCK1, ZC2HC1C, CTNS, DUSP2, SMC5, MS4A2, LYSET, SLC22A13, GRIN3B, COL1A1, AJAP1, RACK1, RCC1L, LRP2BP,
CPVL, PSMD7, PAK1IP1, LAT, ARRDC2, RPS13, SNX33, DNAAF2, LAD1, CDRT4, CER1, LPAR3, GIMAP8, RHOA, SCN11A, PLAAT5, HSPA12B, CRNKL1, TRAM2, DALRD3, NUDCD2, C12orf43, ZNF32, APOA1, ATP4A,
GIN1, SPO11, FNDC11, ATP5PB, DNASE1L1, KBTBD11, PRSS56, ETNK1, MORN3, ARHGEF1, IFI16, RAD54L2, MUM1, PTH, C16orf78, RMC1, TADA2A, RELB, ATG16L1, SEC61B, LAX1, SPMIP3, ATP7A, KNSTRN, CASS4,
DTX3, PEX11B, TRIP6, DBT, RNF7, EPB41L5, MFSD11, ASPG, OASL, FGF23, NDUFA2, TBX6, HSD3B1, WNT8B, DCAF8, C1orf198, ERAS, TPP1, MRGPRG, USP21, RBBP8, TMCO4, RASGRP3, FBRS, DHRS1,
CACTIN, ACKR2, UBE2Z, RPS6KA2, JPH1, RNF217, LY9, PDCL, CATSPER3, CREB3L1, SPACA4, TMEM54, LMO2, HTR2A, HES5, WIPF1, CXorf66, APLNR, PHF13, CNIH1, SOX10, TBC1D9B, NOC3L, CCDC15, SLC20A1,
SPRYD3, FZD6, S100A9, BIN3, PLA1A, MYO6, LGALSL, MYRFL, CD300LG, MGAT5B, VMP1, IYD, MAG, FMO3, KCNJ16, AKT1S1, KLKB1, DMAC1, GPR88, POT1, FAM162B, ZNF641, KCNQ3, DCAF10, MAST4,
ANKS4B, SYCP3, H2BC17, CNOT6, FDPS, SLC25A24, RIBC1, CAPSL, RETN, FSD2, HOXD4, UBE3C, CLU, BCL6B, DERL3, COQ4, GOLPH3, SEC61G, ADGRF4, SLC22A6, L3HYPDH, CNTN2, CRTAC1, CRISP2, GRAMD2B,
GAB3, FKBP9, ZNF711, IL20RA, DYNC1LI2, PARD6G, MSLN, COX16, GAL, SLFNL1, CHEK1, RIPOR3, MYDGF, TICAM1, RBMX2, BIRC6, TIPRL, RBIS, SCNN1A, IRAK1BP1, GEMIN4, CFAP107, PSMB10, SPRR1A, ADAM17,
LRRC42, MAT1A, QNG1, ZNF358, DERA, AP1G1, KIF1A, OBI1, MLF1, SLC6A14, C1orf21, GARNL3, ADGRG3, METTL6, GAB1, RIOX1, NR2E3, SAA2-SAA4, SEMA4F, TRPV1, AXIN1, CP, CCL17, SLA, NYAP1,
RIPPLY2, HFM1, ABO, WDR11, PCDHB16, C2CD4C, TAFA5, MMP3, TMEM150C, CCR6, ZDHHC19, FGD4, EPHX3, PIEZO2, PID1, XIRP1, TAS2R38, MOK, SUCNR1, ZBTB21, MYO5C, FBXO47, SLC38A1, AVPR1A, PLCL1,
SSC4D, EHMT1, GFAP, YARS2, ABHD11, PLSCR3, FRG1, BBOX1, PSPN, GABPA, CPNE8, SUSD5, NEFL, DND1, LEPROT, VPS4A, PSMC2, HEATR6, TCF21, SYTL5, ACBD6, RHOB, LGR5, MINPP1, BAZ2B,
SPRY1, NEK6, GUCY1B1, C16orf95, DLX5, PARP16, NUFIP1, F2R, PRKCH, MAGEE2, CD79B, SLC9B1, TKTL1, RAD51C, EBF2, NKAIN3, CDCA2, RRM1, SLC10A7, ADAMTS14, PISD, MGME1, OXA1L, KIT, MROH7,
ENAM, ZNHIT2, TEFM, PADI2, UGT2B10, SFRP1, TRIM39, C1orf74, NDRG2, PCDHGB1, UBE2T, ZNF787, GREB1L, RDH16, LAG3, SLC35D1, FAM170B, CAV1, RNF185, BSND, TMTC4, BPIFA3, VPS13C, SHC4, DPEP3,
ELOF1, VWA5B1, EDARADD, LAMB2, RBM4B, EXOC6, MAFG, TMOD2, AZIN1, PRDX4, CLDN9, PKN2, FBXO46, POLR3H, ADCYAP1R1, PTP4A3, CAVIN1, GADD45A, CNIH3, HOXD12, CRADD, BCL2L11, ROPN1L, CIB2, CHST4,
GNAO1, GTSF1, HK3, SRMS, DCST1, F7, SART3, ZFP36L2, XPA, CPNE4, MARVELD3, SNAP29, CADPS, COLEC12, PRPS2, ZNF488, RCE1, DHRS7C, ANO9, LYRM4, KRTCAP2, RPH3A, MRO, HOXB2, LSM14B,
RBPJ, PLG, UBE2A, PAK6, OR11A1, DPAGT1, SH3GLB2, DNAJC1, FKBP3, LHX4, EMP3, SEMA5B, WNT4, SFN, TMEM114, EXOC5, TMEM128, THBD, ZNF780A, NEK8, ARMC7, ODAM, MAVS, GTF3C6, LINS1,
NHLH1, ADAMTS16, IBTK, CBX2, TBXA2R, ZNF174, IL1B, SUMO1, ASB5, SEPHS1, GOLPH3L, AQR, RPL8, KCP, BIRC3, VRTN, TRIM28, DSTN, BAIAP2L1, MEIS3, ZNF879, NCKAP1, PLEKHG4, KIAA0825, ELOC,
ITGB1BP2, TSSK2, ERCC4, MUC15, STOML2, USP53, TMEM101, ARL9, NLRP5, PDK4, EIF4EBP3, KLHL14, VNN1, CDC50B, OCM, CWC22, BTBD1, AK3, TFPT, IQCK, AVPR2, RNF138, HYLS1, FSIP2, ARPC1B,
UGT2B28, PCDHGB2, NRG4, EFHD1, BDP1, SLC25A20, CDK5RAP1, CFAP20, HECTD2, LMNA, AGR3, ARHGEF17, BRAP, TARS2, C1QL2, HACD1, MNS1, MYO18A, DNAJC19, MLXIPL, OR52I2, HIKESHI, KIAA1328, CSRP2, CELA1,
NALCN, PSMA7, HYCC1, USO1, ZNF618, AGAP1, KLRG1, RAVER1, EPOR, ELL3, SEH1L, FOXK2, RCC2, GJA8, SPEN, IL10RA, COPB2, CSNK1E, BPIFB2, C8orf33, HDGFL2, EBF1, SERPINB13, SLC24A4, TULP4,
PLK3, RNF170, ERBB2, ZNRD2, POU4F2, PCDHAC1, ZFP37, SERPING1, EMP1, DNAJA2, MEX3A, TMEM202, KCNH7, SLC25A31, RAMP1, AURKAIP1, TIMP1, VILL, VWC2L, LAMTOR1, TCEA2, AMT, MCCC1, PKD2L2, UROD,
DBP, PURB, ZNF729, NLRX1, STAT4, TRIOBP, ADCK1, LUM, ASB11, NOP16, SLC23A3, GCNT2, ITGA2B, FAN1, PCSK2, DNAJB8, SH3RF3, MKI67, CLPS, PCDHB8, MYEF2, CPA1, SLAMF9, SEC16A, TSSK3,
FIGNL1, ZNF503, MIER2, SCARB2, STYK1, WDR26, CFAP95, PUDP, VPS35L, REM1, GBA2, CCNL1, ITGA11, DNAL1, BBS10, MAD1L1, VWF, SNTG1, TLK1, UBXN1, RPL14, HELB, SLC25A35, NEMP1, LIMA1,
BTC, COMMD3-BMI1, SH3BGRL2, CDKN2A, COG7, KHSRP, BEND3, IL6R, NUDT12, LOC101929327, ABLIM2, CPA6, INPP5F, GAS2, TMEM221, APBB3, PAX7, RGS3, RIN2, CD207, CNFN, PSMD8, CCDC174, SUOX, CRACR2A,
MRAS, COP1, SERPINA5, CCDC28B, NR0B2, PTGER3, CARNS1, GGCT, FGG, PKD1L2, GFPT2, RYR3, PPM1G, SLC50A1, METTL21A, ITGA2, UNC5B, HNF4A, RHOF, CMTM4, PLPPR5, CTF1, ASB1, DPYSL5, SELENOS,
ELAPOR2, AIRE, TNFRSF14, SRPRA, TMPRSS11F, SPNS3, RIC3, SPEF1, GBP5, H1-6, CNDP1, SFT2D2, IFT70A, ZNF750, WAC, SNX11, RPP21, MED23, ELMO3, TRAF7, TSPAN4, METTL26, FBXO17, PHF7, CDC25A,
HSD17B1, ZC2HC1A, ATP1A2, CCDC117, NOD2, C1QB, PLA2G4A, FCGRT, STIM1, PTS, ARHGAP10, BRD8, MED4, GPR45, DNLZ, PRSS33, ACKR4, COPS5, GTPBP8, LEFTY1, BLTP2, COL25A1, HES7, OR3A3, ATOH8,
PTRH2, BPIFC, NPVF, PHGDH, CNN1, PNRC1, IDUA, SOX6, ERBIN, MBIP, RAP2C, ALDH1L2, CD14, ABCA4, CIDEB, MAPKAP1, FBXO6, UBXN2A, VANGL2, ARL14, KCNH8, RAB8A, PAG1, RMND5A, CHPT1,
POLR2K, TOR1A, PNLIPRP1, PRELID3A, FAM149A, MCM3, MRPS7, SYCP2, TMEM255B, SLC22A3, GPER1, GRPR, RCBTB2, TMEM263, NOTCH3, DDAH2, CDKN2AIP, KDM6A, TINAG, TCEAL9, JAK1, CDC5L, CD48, FBXO36, SMIM12,
POLR3E, IMPDH1, SRR, PIGP, CRYBB1, ST8SIA4, LHX5, POLQ, VMA22, IQCF1, KCNMB2, DCAF5, TRMU, ATP6V0A4, SMPDL3A, NAPRT, ITIH5, RYR1, BSN, ITGB2, TP53, ZNF408, BTBD3, GATAD1, SDR16C5,
ZSWIM9, PBX1, FAM76B, C4orf33, COL19A1, ASPRV1, ANKRD29, ANKAR, NFYB, KRT81, ORC3, DNMT3A, TRAPPC11, PHLDA1, SECTM1, PCIF1, FEN1, GARIN5A, HMOX2, RBBP4, PTDSS2, SPATA4, PRF1, ECT2, SLU7,
MARCHF4, IL12RB1, RSPO1, RBP2, RAB20, ALKBH1, SLC2A4, MAGEB1, TMEM160, IL13RA1, EMCN, PM20D2, TSPYL5, PALS1, RBBP5, LEO1, SLC12A4, ACSL5, INSM2, OSM, LDHC, HPX, TMIGD1, HOXA2, RBM19,
VPS51, GPR26, CD46, KRT35, ZSCAN26, KIF4A, RAB22A, NDUFAF1, TRIM68, COMMD2, MAP7D1, TMEM184B, RLBP1, OMD, NR1I3, SLC22A12, PALB2, AMPH, OR52J3, SULT1B1, LCN6, CERS5, SLC39A9, FBXO43, S100A14,
ITGA10, ACP6, GATA6, COQ5, ENDOG, DNAJC21, NDP, ATP6V1F, S1PR4, XYLT2, LYZ, SCOC, ZNF865, PCDHB1, RBM11, ZNF296, P4HB, PTP4A2, CCDC82, SLC46A1, NLRC4, POLD2, GRAMD2A, CD226, SMTN,
CFH, TCF23, NPFF, RPS12, SLC51A, CUL5, DGUOK, SEMA3B, MGP, XAB2, ARHGEF19, THEM5, ALDH1A2, SPINT4, TAS2R1, PILRA, PCDHA6, SLC38A9, PARN, TESMIN, HOXD8, SUSD3, ANKLE2, MFSD2B, LY75,
ASTL, POU2AF1, CETN3, LPAR5, DRC10, NME4, RIPK2, PTPN14, PTGER1, FGL2, MARS1, CD300LF, TEX12, PKD1L1, PHLDB2, SERP2, ZFP69, MAD2L1, ZDHHC11, OLFM2, ZNF341, SLC71A1, HUNK, AKR1D1, MKLN1,
GALNT12, SLC12A7, CDC50A, PGAP3, TMEM236, ARL5A, XKR9, COX15, FBXO41, SMARCC1, RPS27A, PRPF3, TOPORS, SETBP1, CFAP74, ZNRF4, CXorf65, GPR183, FBXO44

Gene list: superficial stratum of r8BM
